# Protein Acylation (GO:0043543)

Organism: Homo sapiens
Source: Enrichr library GO Biological Process 2026
Set type: genes annotated to a Gene Ontology biological process
Resource: http://www.geneontology.org/

Genes (22):
- NAT10 (N-acetyltransferase 10)
- ZDHHC5 (zDHHC palmitoyltransferase 5)
- ZDHHC22 (zDHHC palmitoyltransferase 22)
- SPHK1 (sphingosine kinase 1)
- ING4 (inhibitor of growth family member 4)
- NMT1 (N-myristoyltransferase 1)
- KAT2A (lysine acetyltransferase 2A)
- GLUL (glutamate-ammonia ligase)
- KAT2B (lysine acetyltransferase 2B)
- PORCN (porcupine O-acyltransferase)
- ING5 (inhibitor of growth family member 5)
- GTF2B (general transcription factor IIB)
- CLOCK (clock circadian regulator)
- EP300 (EP300 lysine acetyltransferase)
- ACBD6 (acyl-CoA binding domain containing 6)
- ZDHHC3 (zDHHC palmitoyltransferase 3)
- ZDHHC7 (zDHHC palmitoyltransferase 7)
- FOXO1 (forkhead box O1)
- SELENOK (selenoprotein K)
- ZDHHC17 (zDHHC palmitoyltransferase 17)
- NAA80 (N-alpha-acetyltransferase 80, NatH catalytic subunit)
- ZDHHC23 (zDHHC palmitoyltransferase 23)
